GO term: Cry-Per complex
Species: Rattus norvegicus
Database: Gene Ontology annotations
Description: Nuclear transcriptional repressor complex that is capable of negatively regulating CLOCK-BMAL-dependent transactivation of genes in a delayed negative feedback manner which generates circadian rhythms.
Identifier: GO:1990512
Parent terms: is a transcription repressor complex; is a nuclear protein-containing complex
Aspect: cellular component
Evidence codes: ISO sequence orthology

Genes annotated directly (3):
- Cry2 (cryptochrome circadian regulator 2): part of, ISO
- Pasd1 (PAS domain containing repressor 1): part of, ISO
- Per2 (period circadian regulator 2): part of, ISO
